Organism: Homo sapiens
Source: Harmonizome dataset CCLE Cell Line Gene CNV Profiles
Set type: cell line
Association: gene-cell line associations by copy number variation of gene across cell lines
Measurement: copy number variation by microarray

High copy number (204):
CERKL, RANBP17, SCFD2, ADAMTS6, CCK, SNORA62, SNORA6, RPSA, CSRNP1, WDR48, SLC25A38, MOBP, XIRP1, GORASP1, TTC21A, CX3CR1, CCR8, ACVR2B-AS1, ACVR2B, XYLB, SCN11A, SCN10A, EXOG, SCN5A, CD180,
ZNF70, C22orf15, MMP11, CHCHD10, VPREB3, EIF1B-AS1, MYRIP, TTC7B, TRAK1, CES5AP1, RGL4, ZDHHC8BP, IGLL1, GUSBP11, DBR1, ARMC8, NME9, A4GNT, CLDN18, MRAS, SLC2A11, MIF, MIF-AS1, DERL3, SMARCB1,
SUSD2, SOX14, PRR23B, PRR23C, FOXL2, FOXL2NB, PRR23A, PISRT1, BPESC1, ITGA9, MRPS22, COPB2, DZIP1L, FBXW4P1, CABIN1, RAB36, FAIM, CEP70, RASL11B, LINC01618, SCN3A, STAG1, BCR, DANCR, SNORA26,
MIR4449, ERVMER34-1, DRICH1, IL20RB, SLC35G2, NCK1, ESYT3, SGCB, LRRC66, PIK3CB, SCN2A, DCUN1D4, CCDC116, SDF2L1, YDJC, PPIL2, MIR130B, MIR301B, USP46, OXTR, SSUH2, CAV3, LINC00312, DDT, DDTL,
SPATA18, UBE2L3, LMCD1, WIF1, GSTT2B, WDR70, MIR4451, PTPN13, SLC10A6, MRPL40, WDFY3-AS2, MAST4, RSPH14, GNAZ, HIRA, C22orf39, UFD1, CLDN5, CDC45, NANP, PI4KAP2, ABHD12, WDFY3, LMCD1-AS1, GGT5,
POM121L9P, KDR, CFAP299, ZNF337, HIP1, NINL, CTDSPL, LINC00895, RNU6-35P, OCLN, MAB21L2, FIP1L1, GP1BB, SEPTIN5, SEPT5-GP1BB, KIT, BCRP2, SERPIND1, SNAP29, POM121L8P, RTL10, LNX1-AS1, MIR4761, MIR185, ARVCF,
TXNRD2, TBX1, GNB1L, LNX1, LNX1-AS2, CADPS, TRMT2A, MIR1306, MIR3618, TANGO2, PDGFRA, DGCR8, COMT, GINS1, EXOC1, CEP135, GSX2, LINC00896, LOC284865, LOC388849, ZDHHC8, RANBP1, PI4KA, MIR1286, LOC644145,
PRSS46P, CHIC2, RPL21P44, CRACD, DGCR6L, NMU, PDCL2, RTN4R, HIC2, ARHGEF35, SRD5A3-AS1, LOC642366, CLOCK, TMEM165, SRD5A3, ISL1, TMEM191C, ARHGAP24, PDE4D, DAZ1, MIR548I4, ZNF74, KLHL22, MED15, SCARF2,
TMEM191A, POM121L4P, SIRPB1, LOC728752

Low copy number (127):
- CNGA1 (cyclic nucleotide gated channel subunit alpha 1)
- MIR548W (microRNA 548w)
- B3GLCT (beta 3-glucosyltransferase)
- LYPD1 (LY6/PLAUR domain containing 1)
- OR51V1 (olfactory receptor family 51 subfamily V member 1)
- CCDC170 (coiled-coil domain containing 170)
- NTN1 (netrin 1)
- LRRC37A4P (leucine rich repeat containing 37 member A4, pseudogene)
- NIPA2 (NIPA magnesium transporter 2)
- STRC (stereocilin)
- KRTAP20-2 (keratin associated protein 20-2)
- KRTAP20-3 (keratin associated protein 20-3)
- KRTAP20-4 (keratin associated protein 20-4)
- KRTAP6-2 (keratin associated protein 6-2)
- KRTAP6-3 (keratin associated protein 6-3)
- KRTAP22-2 (keratin associated protein 22-2)
- KRTAP22-1 (keratin associated protein 22-1)
- KRTAP20-1 (keratin associated protein 20-1)
- KRTAP6-1 (keratin associated protein 6-1)
- LOC441601
- SLC7A13 (solute carrier family 7 member 13)
- FKBP11 (FKBP prolyl isomerase 11)
- ARF3 (ARF GTPase 3)
- KRTAP19-3 (keratin associated protein 19-3)
- KRTAP19-2 (keratin associated protein 19-2)
- KRTAP19-1 (keratin associated protein 19-1)
- KRTAP19-6 (keratin associated protein 19-6)
- KRTAP19-5 (keratin associated protein 19-5)
- KRTAP19-4 (keratin associated protein 19-4)
- KRTAP19-7 (keratin associated protein 19-7)
- VPS13A-AS1 (VPS13A antisense RNA 1)
- FOXB2 (forkhead box B2)
- CEP78 (centrosomal protein 78)
- PCA3 (prostate cancer associated 3)
- RFK (riboflavin kinase)
- RPSAP9 (ribosomal protein SA pseudogene 9)
- MIR548AU (microRNA 548au)
- DRC2 (dynein regulatory complex subunit 2)
- PSAT1 (phosphoserine aminotransferase 1)
- VPS13A (vacuolar protein sorting 13 homolog A)
- C9orf40 (chromosome 9 open reading frame 40)
- CARNMT1 (carnosine N-methyltransferase 1)
- ZFAND5 (zinc finger AN1-type containing 5)
- ALDH1A1 (aldehyde dehydrogenase 1 family member A1)
- FLJ20518
- GDA (guanine deaminase)
- TRPM6 (transient receptor potential cation channel subfamily M member 6)
- LRFN2 (leucine rich repeat and fibronectin type III domain containing 2)
- MIR204 (microRNA 204)
- C9orf57 (chromosome 9 open reading frame 57)
- GNAQ (G protein subunit alpha q)
- NMRK1 (nicotinamide riboside kinase 1)
- RORB (RAR related orphan receptor B)
- CEMIP2 (cell migration inducing hyaluronidase 2)
- PGM5-AS1 (PGM5 antisense RNA 1)
- ABHD17B (abhydrolase domain containing 17B, depalmitoylase)
- DNAJC19 (DnaJ heat shock protein family (Hsp40) member C19)
- SHF (Src homology 2 domain containing F)
- PABIR1 (PP2A Aalpha (PPP2R1A) and B55A (PPP2R2A) interacting phosphatase regulator 1)
- PRKACG (protein kinase cAMP-activated catalytic subunit gamma)
- BANCR (BRAF-activated non-protein coding RNA)
- ENTREP1 (endosomal transmembrane epsin interactor 1)
- ANXA1 (annexin A1)
- C9orf85 (chromosome 9 open reading frame 85)
- TMEM252 (transmembrane protein 252)
- NBPF4 (NBPF member 4)
- FXR1 (FMR1 autosomal homolog 1)
- LOC100132352
- MAMDC2-AS1 (MAMDC2 antisense RNA 1)
- CFAP95-DT (CFAP95 divergent transcript)
- PTAR1 (protein prenyltransferase alpha subunit repeat containing 1)
- SMC5-DT (SMC5 divergent transcript)
- PGM5 (phosphoglucomutase 5)
- GNA14 (G protein subunit alpha 14)
- OSTF1 (osteoclast stimulating factor 1)
- KLF9 (KLF transcription factor 9)
- SMC5 (structural maintenance of chromosomes 5)
- PRUNE2 (prune homolog 2 with BCH domain)
- NETO1 (neuropilin and tolloid like 1)
- TJP2 (tight junction protein 2)
- CFAP95 (cilia and flagella associated protein 95)
- GPR39 (G protein-coupled receptor 39)
- PFN1P2 (profilin 1 pseudogene 2)
- LOC653513 (phosphodiesterase 4D interacting protein-like)
- NBPF9 (NBPF member 9)
- FXN (frataxin)
- GCNT1 (glucosaminyl (N-acetyl) transferase 1)
- TRPM3 (transient receptor potential cation channel subfamily M member 3)
- TMC1 (transmembrane channel like 1)
- ZNF83 (zinc finger protein 83)
- TPTE (transmembrane phosphatase with tensin homology)
- BAGE2 (BAGE family member 2 (pseudogene))
- BAGE3 (BAGE family member 3)
- BAGE4 (BAGE family member 4)
- NEDD4L (NEDD4 like E3 ubiquitin protein ligase)
- ULK4 (unc-51 like kinase 4)
- CHN2 (chimerin 2)
- LINC01088 (long independently transcribed non-coding RNA 1088)
- DPP6 (dipeptidyl peptidase like 6)
- CST7 (cystatin F)
- ACSS1 (acyl-CoA synthetase short chain family member 1)
- GGTLC1 (gamma-glutamyltransferase light chain 1)
- CST13P (cystatin 13, pseudogene)
- CST8 (cystatin 8)
- ZNF132 (zinc finger protein 132)
- PIP5K1B (phosphatidylinositol-4-phosphate 5-kinase type 1 beta)
- ENTPD6 (ectonucleoside triphosphate diphosphohydrolase 6)
- APMAP (adipocyte plasma membrane associated protein)
- VSX1 (visual system homeobox 1)
- LOC284798 (uncharacterized LOC284798)
- NXT1 (nuclear transport factor 2 like export factor 1)
- CST2 (cystatin SA)
- GMCL1 (germ cell-less 1, spermatogenesis associated)
- CSTL1 (cystatin like 1)
- CST9 (cystatin 9)
- CST4 (cystatin S)
- CST3 (cystatin C)
- FLJ33581
- AGMO (alkylglycerol monooxygenase)
- NKX2-2 (NK2 homeobox 2)
- NAPB (NSF attachment protein beta)
- GZF1 (GDNF inducible zinc finger protein 1)
- CD93 (CD93 molecule)
- LINC00656 (long independently transcribed non-coding RNA 656)
- CST1 (cystatin SN)
- SNORA36C (small nucleolar RNA, H/ACA box 36C)
- CST11 (cystatin 11)

Gene set: NCIH2085
disease: adenocarcinoma; non-small cell lung cancer (Cell Line Ontology, CLO_0008047)
